Set: metaphyseal dysplasia
Species: Homo sapiens
Database: Harmonizome dataset HPO Gene-Disease Associations
Description: An osteochondrodysplasia that results_in thinning and the tendency to fracture located_in bone. (Human Disease Ontology, DOID_0080019)
Link: http://compbio.charite.de/hpoweb/showterm?id=HP:0100255
Set type: phenotype
Association: gene-phenotype associations by mapping disease genes to disease phenotypes
Measurement: association by data aggregation

Genes (8):
- CDKN1C (cyclin dependent kinase inhibitor 1C)
- COL10A1 (collagen type X alpha 1 chain)
- NEK1 (NIMA related kinase 1)
- PTH1R (parathyroid hormone 1 receptor)
- RMRP (RNA component of mitochondrial RNA processing endoribonuclease)
- RUNX2 (RUNX family transcription factor 2)
- SBDS (SBDS ribosome maturation factor)
- TMEM165 (transmembrane protein 165)
